Organism: Drosophila melanogaster
Source: Gene Ontology annotations
Aspect: cellular component
Evidence codes: IBA biological aspect of ancestor; IEA electronic annotation; ISS sequence or structural similarity

Genes annotated directly (3):
- CG7766 (uncharacterized protein): part of, IBA
- CG8475 (uncharacterized protein): part of, IBA
- PhKgamma: part of, IEA; ISS; ISS PMID:7808409

GO term: phosphorylase kinase complex
An enzyme complex that catalyzes the phosphorylation of phosphorylase b to form phosphorylase a.
Identifier: GO:0005964
Parent terms: is a serine/threonine protein kinase complex; part of cytoplasm
